# regulation of lipid metabolic process (GO:0019216)

Organism: Rattus norvegicus
Source: miEAA, GO Annotations indirect mature

microRNAs (2):
rno-miR-27a-3p, rno-miR-27a-5p
